Set: congenital nervous system abnormality
Species: Homo sapiens
Database: Harmonizome dataset DISEASES Curated Gene-Disease Association Evidence Scores
Set type: disease
Association: gene-disease associations by integrating evidence from manual literature curation
Measurement: association by literature curation

Genes (40):
LAMB1, PAFAH1B1, STIL, POMT1, CEP152, POMGNT2, KNL1, SHH, WDR62, FKTN, ARX, ZNF335, QARS, TCF4, CDON, POMGNT1, FGFR1, RXYLT1, CRPPA, TUBA1A, CPAP, POMK, B3GALNT2, ASPM, B3GNT1,
SIX3, RELN, NDE1, CDK5RAP2, PNKP, DCX, CEP135, PHC1, GLI2, ZIC2, FKRP, TGIF1, MCPH1, PTCH1, POMT2
